# GOBP_CELLULAR_RESPONSE_TO_VITAMIN_D

Organism: Homo sapiens
Source: MSigDB 2026.2.Hs, GO biological process

cellular response to vitamin D

Members (20):
SNW1, PENK, SNAI2, RXRA, PIM1, PHEX, CYP24A1, CASR, BGLAP, MIR125B1, CDON, FGF23, NCOA3, CYP27B1, GDAP1, VDR, SFRP1, FES, KANK2, MN1

Exact source: GO:0071305
